Organism: Homo sapiens
Source: Harmonizome dataset GDSC Cell Line Gene Expression Profiles
Set type: cell line
Association: gene-cell line associations by differential expression of gene across cell lines
Measurement: gene expression by microarray

High expression (142):
ATP10B, PPP1R14D, DKK4, SLC6A20, TM4SF20, IL22RA1, HNF1A, RNF170, CDX1, NDUFS3, APOBEC1, MYO1A, KNG1, EFL1, KRT23, GPR35, SLC20A2, PDXK, ALDH18A1, SIRAL2, ACSL5, GAST, LPIN2, GUCA2A, OR11A1,
NR1H3, TTC19, MUC13, SLC7A7, GALC, ROCK2, MMP7, SLC26A3, HEPH, CDHR2, VDAC1, HSD17B2, PCBD1, BCL2L14, SLC2A8, HPGD, SLC7A9, TM9SF3, ANKMY2, POFUT1, IHH, TRIM31, PTGES2, PML, GCNT3,
BDH1, CTAGE1, LY6G6D, ADAP1, PARP4, ACY1, FBXO34, ABCC6, SI, SURF1, SERINC5, CELP, PSME2, MCCC2, CDX2, GPX3, SLC7A8, EIF2AK1, ANXA13, HMOX2, MEP1A, KRT20, CDK7, UNG, USH1C,
FABP2, PLS1, PLEKHG6, BMP4, NHERF4, ABCB1, CDH17, POLR1D, CLDN3, EPB41L4B, CLCN2, CNNM4, KLK6, POF1B, PEPD, MSLN, GALE, ALDH2, SLC27A2, ARHGAP26, FABP1, AGPAT2, STK39, RPGRIP1, TMC5,
SLC5A1, MAEA, PLPBP, GUCY2C, NDUFA10, HHLA2, DPEP1, MUC3B, PTPRO, SULT2B1, RNF43, CEL, NIT2, MRPS22, CALML4, CDHR5, GPA33, NMU, PIGG, MAPRE3, ANXA4, LGALS4, EPS8L3, RAD50, CRYL1,
SLC12A2, KLK7, GPX2, TOMM70, MGAT5, CASK, FUT6, EDN1, NOD1, AKR1C4, TM4SF4, ARL14, VIL1, WDR73, SERPINF2, TSPAN8, ATP9A

Low expression (147):
ZNF236, ZNF669, ZNF271P, CSNK1G1, FTO, LONRF1, RFX7, BNIP3L, BBS4, OAZ2, BTN2A2, IPO8, FAM168A, ZNF419, KLF9, TIAM1, WDR26, WDR7, MAPRE2, DTNA, NUCB1, MARK4, SIKE1, WRN, GEMIN8,
PLD3, LANCL1, IL1B, WDR4, PIP4K2A, SMC5, VPS72, METTL16, CDK5RAP2, PTH1R, MPDZ, PIK3C3, MAGEF1, NBPF10, CECR7, REV3L, MYO15A, ATRN, DNAH17, AQP1, CSAD, GON4L, PTPRA, PIP5K1C, PTOV1,
TRAPPC8, PCDHA5, SMAD4, PDK1, MTMR7, PER3, ZNF274, TSPAN4, ADRA1A, PEX19, BBS9, CPA2, MTMR9, RO60, ZNF134, PPP3CC, DTNB, PRAF2, EPB41L5, ZNF428, CCDC28B, LMTK2, ITPR1, PIAS3, ZNF264,
SNAPC1, PRKCB, SARAF, PHF3, SCPEP1, SCG2, ATP10D, ZNF652, CLIC2, IFT22, RASGRP2, CSGALNACT2, RPS6KC1, PKIG, MOCS1, DDX19A, APH1A, EMX1, MDFIC, EMID1, DHX38, SNAI2, GOLGA8A, CD3D, GAMT,
CA11, FMNL2, SMAD2, FABP3, SLC2A11, ANKRD6, LTBP4, RIBC2, CEP170, SAXO6, MCOLN1, MYCNOS, POLR2J2, OGFOD1, VPS53, TCEA2, CP, IFNA16, POGZ, DIO2, NFKBIB, TTBK2, UBOX5, ARHGAP33, DIRAS3,
SLC39A6, CTIF, SEC22B, ZNF512B, NEK1, ATP8A2, RAB8B, MDM4, CACNA2D2, SMPD1, ARHGAP25, PJA2, ANKRD1, ARMC9, HSD17B6, RIT1, NEK11, PDE4B, ZMYM4, ZCCHC2, KLF12, R3HCC1

Set: SW1116
